Compound: LIDOFLAZINE
Species: Homo sapiens
Database: DSigDB
Evidence: PubChem bioassay activity

Targets (9):
- ABCB1 (ATP binding cassette subfamily B member 1)
- APAF1 (apoptotic peptidase activating factor 1)
- CYP2D6 (cytochrome P450 family 2 subfamily D member 6 (gene/pseudogene)): Potency 5.0119 uM
- DRD1 (dopamine receptor D1)
- DRD3 (dopamine receptor D3)
- IL1B (interleukin 1 beta)
- MDM2 (MDM2 proto-oncogene)
- MDM4 (MDM4 regulator of p53)
- TDP1 (tyrosyl-DNA phosphodiesterase 1): Potency 5.8048 uM; Potency 6.3962 uM; Potency 7.3078 uM
